Organism: Mus musculus
Source: Gene Ontology annotations
Aspect: cellular component
Evidence codes: IDA direct assay; IEA electronic annotation; ISO sequence orthology; ISS sequence or structural similarity

Genes annotated directly (5):
- Camk1g: part of, IDA PMID:12637513
- Camk2a: part of, ISS; IEA; ISO
- Camk2b: part of, ISO
- Camk2d: part of, ISO
- Camk2g: part of, ISO

GO term: calcium- and calmodulin-dependent protein kinase complex
An enzyme complex which in eukaryotes is composed of four different chains: alpha, beta, gamma, and delta. The different isoforms assemble into homo- or heteromultimeric holoenzymes composed of 8 to 12 subunits. Catalyzes the phosphorylation of proteins to O-phosphoproteins.
Identifier: GO:0005954
Synonyms: calcium/calmodulin-dependent protein kinase complex; CAMK2
Parent terms: is a intracellular protein-containing complex; is a catalytic complex
